# increased RNA level

Organism: Schizosaccharomyces pombe
Source: PomBase single-locus phenotype annotations
Further genes annotated only to more specific terms: 464

A cell phenotype in which the amount of RNA measured in a cell is higher than normal. Total RNA or a specific RNA, such as the mRNA transcribed from a gene of interest, may be affected.

Genes whose perturbation gives this phenotype (30):
- aps1 (diadenosine 5',5'''-p1,p6-hexaphosphate hydrolase Aps1): aps1delta (deletion, transcript expression level) PMID:31276588
- asp1 (inositol hexakisphosphate kinase/inositol pyrophosphate synthase): asp1-H397A (amino_acid_mutation, Not assayed or wild type, transcript expression level) PMID:31276588; asp1(1-385) (partial_amino_acid_deletion, Not assayed or wild type, quantitative PCR) PMID:38899862; asp1-D333A (amino_acid_mutation, Not assayed or wild type, transcript expression level) PMID:32282918
- cdc2 (cyclin-dependent protein kinase Cdk1/Cdc2): cdc2-33 (amino_acid_mutation, Not assayed or wild type, transcript expression level) PMID:9303312
- clr4 (histone lysine H3-K9 methyltransferase (Suv39) Clr4): clr4delta (deletion, transcript expression level) PMID:29618061
- dcr1 (dicer): dcr1delta (deletion, cell growth assay) PMID:12482946
- erh1 (protein erh1): erh1delta (deletion, transcript expression level) PMID:32546512
- gcn5 (SAGA complex histone acetyltransferase catalytic subunit Gcn5): gcn5delta (deletion, transcript expression level) PMID:29079657
- mei2 (RNA-binding protein Mei2): mei2-F644A (amino_acid_mutation, Overexpression, quantitative PCR) PMID:33536434; mei2-L-SATA (unknown, Not assayed or wild type, transcript expression level) PMID:22144909
- mfs2 (MFS family membrane transporter): mfs2-stemdead (nucleotide_mutation, Overexpression, quantitative PCR) PMID:34352089
- mmi1 (YTH family RNA-binding protein Mmi1): mmi1-Y466F (amino_acid_mutation, Overexpression, quantitative PCR) PMID:33536434; mmi1-Y352F (amino_acid_mutation, Overexpression, quantitative PCR) PMID:33536434
- nup211 (nucleoporin nup211): nup211+ (wild_type, Knockdown, quantitative PCR) PMID:39666777
- pac1 (double-strand-specific ribonuclease Pac1): pac1-A342T (amino_acid_mutation, Not assayed or wild type, transcript expression level) PMID:34352089; pac1-AA (fusion_or_chimera, Not assayed or wild type, transcript expression level) PMID:34352089
- pat1 (serine/threonine protein kinase Ran1/Pat1): pat1-114 (amino_acid_mutation, Not assayed or wild type, transcript expression level) PMID:22144909; pat1-114 (amino_acid_mutation, Not assayed or wild type, transcript expression level) PMID:7651414
- php4 (CCAAT-binding factor complex repressor Php4): php4delta (deletion, transcript expression level) PMID:19502236; php4-GATA-less (nucleotide_mutation, Ectopic, transcript expression level) PMID:19502236
- pin1 (peptidyl-prolyl cis-trans isomerase Pin1): pin1delta (deletion, transcript expression level) PMID:32282918
- pma1 (P3-type proton ATPase Pma1): pma1-L18 (amino_acid_mutation, Not assayed or wild type, cell growth assay) PMID:20829365
- res2 (MBF transcription factor complex subunit Res2): res2delta (deletion, transcript expression level) PMID:9303312
- rnc1 (RNA-binding protein Rnc1): rnc1delta (deletion, quantitative PCR) PMID:31911490
- rpb1 (DNA-directed RNA polymerase II subunit Rpb1): rpb1-S7A(CTD-18repeats) (amino_acid_deletion_and_mutation, Not assayed or wild type, quantitative PCR) PMID:26264592; rpb1-S7A(CTD-18repeats) (amino_acid_deletion_and_mutation, Not assayed or wild type, transcript expression level) PMID:26264592; rpb1-CTD-S5A(r2-r29-2) (amino_acid_mutation, Not assayed or wild type, transcript expression level) PMID:33579781; 15 more
- rrp6 (exosome 3'-5' exoribonuclease subunit Rrp6): rrp6delta (deletion, quantitative PCR) PMID:29422501
- sde2 (splicing regulator Sde2): sde2delta (deletion, transcript expression level) PMID:28947618
- snf22 (SWI/SNF ATP-dependent chromatin remodeler Snf22): snf22delta (deletion, transcript expression level) PMID:38899862; snf22-D996A-E997A (amino_acid_mutation, Not assayed or wild type, transcript expression level) PMID:38899862
- sod1 (superoxide dismutase Sod1): sod1delta (deletion, cell growth assay) PMID:15645504
- ssu72 (RNA polymerase II CTD phosphatase Ssu72): ssu72-C13S (amino_acid_mutation, Not assayed or wild type, transcript expression level) PMID:32282918
- tor2 (TORC1 serine/threonine protein kinase Tor2): tor2-51 (unknown, Not assayed or wild type, transcript expression level) PMID:20634885
- trm7 (tRNA 2'-O-ribose methyltransferase): trm7+ (wild_type, Knockdown, transcript expression level) PMID:29596413
- trm734 (protein Trm734): trm734delta (deletion, transcript expression level) PMID:29596413
- wat1 (TOR complex subunit Wat1): wat1delta (deletion, quantitative PCR) PMID:36481249; wat1-17 (amino_acid_mutation, Not assayed or wild type, quantitative PCR) PMID:36481249
- zas1 (transcription regulator Zas1): zas1-deltaaj3 (partial_amino_acid_deletion, Not assayed or wild type, quantitative PCR) PMID:29735745
- zfs1 (zinc finger protein): zfs1delta (deletion, Co-immunoprecipitation experiment) PMID:29084823

Identifier: FYPO:0001890
Synonyms: increased cellular RNA level; increased transcript level
Parent terms: is a altered RNA level; is a increased level of substance in cell
Child terms with annotated genes: increased RNA level during vegetative growth (470); increased RNA level during nitrogen starvation (28); increased RNA level during G0 (2); increased RNA level during glucose starvation (7); increased RNA level in stationary phase (6); increased RNA level during meiotic cell cycle (9)
